# histone glutaryltransferase activity

Organism: Danio rerio
Source: Gene Ontology annotations
Aspect: molecular function
Evidence codes: ISS sequence or structural similarity

Catalysis of the reaction: glutaryl-CoA + histone = CoA + H+ + N6-glutaryl-histone.

Genes annotated directly (1):
- kat2a (lysine acetyltransferase 2A): enables, ISS

Identifier: GO:0106229
Parent terms: is a peptide glutaryltransferase activity; is a histone modifying activity
